GO term: single-stranded DNA 3'-5' DNA exonuclease activity
Species: Gallus gallus
Database: Gene Ontology annotations
Description: Catalysis of the sequential cleavage of mononucleotides from a free 3' terminus of a single-stranded DNA molecule.
Identifier: GO:0008310
Synonyms: single-stranded DNA 3'-5' exodeoxyribonuclease activity
Parent terms: is a 3'-5'-DNA exonuclease activity; is a single-stranded DNA exodeoxyribonuclease activity
Aspect: molecular function
Evidence codes: IBA biological aspect of ancestor; IEA electronic annotation

Genes annotated directly (3):
- EXD2 (exonuclease 3'-5' domain containing 2): enables, IEA; IBA
- POLE (DNA polymerase epsilon, catalytic subunit): enables, IBA
- POLG (DNA polymerase gamma, catalytic subunit): enables, IBA; IEA
